Organism: Homo sapiens
Source: Enrichr library Rare Diseases AutoRIF ARCHS4 Predictions
Set type: genes associated with a disease
Resource: https://amp.pharm.mssm.edu/geneshot/

Genes (200):
PML, TNFAIP3, IL10RA, IFIT2, OSCAR, IRAK2, NIPAL4, OAS2, NRROS, STX11, MX1, SOCS1, NFKB2, STAT5A, ADCY7, APOL3, LGMN, TRPV2, IER3, RNF19B, IFI35, NPL, NFKBIA, CEBPB, CD4,
TNFSF9, UNC93B1, SLAMF7, FCGRT, EHD1, RASSF5, LGALS9, TOM1, TRIM25, IL27, DOCK2, MOB3C, TNFAIP8, IL1RN, CTSB, ZNFX1, TNIP3, TICAM1, LAP3, BCL2A1, NINJ1, HCLS1, ARID5A, CD274, TAP1,
GNA15, ADGRE2, RIGI, PFKFB3, FUCA1, MSC, LYN, CCL3L3, TNFAIP2, CCR7, LAPTM5, PLEKHO1, ISG20, ARHGAP25, RIN3, LILRB5, PIK3R5, TRAF1, RUNX3, MYO1G, IKZF1, CH507-9B2.1, FFAR3, FERMT3, FOLR2,
CYTH1, RELB, CHST11, PARP12, SBNO2, SQOR, KCNN4, IL15RA, GBP2, CCL3, SOCS3, NFKB1, LITAF, CXCL3, GRAMD1A, DRAM1, TMEM106A, CAPG, CD84, LCP1, CD48, PILRA, STAB1, IRF7, DHX58,
C1QC, HCK, IL10, BCL3, IFIH1, IL1B, HELZ2, CYTH4, LILRB4, TYMP, AIF1, NLRC5, PIK3AP1, TRGV5P, C1QA, CD68, IL7R, MMP19, SPHK1, ARHGAP4, TSPAN33, RASAL3, PLK3, SLAMF1, ADPRH,
NCKAP1L, LILRB2, TNFRSF1B, TMC8, ADORA2A, TNF, GPR132, PTPN1, SLC43A3, PIM3, ZC3H12A, OAS1, TPRA1, ACOD1, IFIT3, CD163, MYO9B, CD83, CMPK2, LPXN, NECAP2, SIGLEC9, LAIR1, SLC15A3, ACP5,
SIGLEC1, ICAM1, CCR5, LACTB, LILRB1, RHOG, DUSP2, IRF8, VAV1, CD80, TNIP1, CORO7, RCSD1, IRF1, LSP1, KMO, CCRL2, GRN, NFKBIE, IRF5, AMPD3, CD53, RNASE1, SLC2A6, SLC43A2,
LCP2, CYBA, MMP9, PARP14, CTSZ, CD40, PLAUR, GPR84, RILPL2, EPOP, MAN2B1, SASH3, SERPINB2, DUSP5, MGAT1, MX2, OASL, GBP1, NEURL3, EMILIN2, TNFRSF14, IFI30, TLR2, BATF, RAB7B

Gene set: Cartilage-hair hypoplasia
